Disease: autosomal dominant nonsyndromic deafness 1
Species: Saccharomyces cerevisiae S288C
Database: Alliance of Genome Resources disease annotations
Description: An autosomal dominant nonsyndromic deafness that is characterized by low frequency progressive hearing loss and has material basis in mutation in the DIAPH1 gene on chromosome 5q31.
Identifier: DOID:0110541
Synonyms: autosomal dominant deafness 1; autosomal dominant deafness 1, with or without thrombocytopenia; AUTOSOMAL DOMINANT NONSYNDROMIC HEARING LOSS 1; DFNA1; hereditary low frequency hearing loss 1; Konigsmark syndrome
Parent terms: is a autosomal dominant nonsyndromic deafness
Evidence codes: IEA electronic annotation

Associated genes (2):
- BNI1 (formin BNI1): implicated via orthology, IEA based on DIAPH1 (Hsa)
- BNR1 (formin BNR1): implicated via orthology, IEA based on DIAPH1 (Hsa)
